Organism: Homo sapiens
Source: Enrichr library Rummagene kinases
Set type: gene sets mined from supplementary tables of open-access papers
Resource: https://rummagene.com/

Genes (38):
- HNRNPM (heterogeneous nuclear ribonucleoprotein M)
- TYMS (thymidylate synthetase)
- CENPI (centromere protein I)
- ELOVL2 (ELOVL fatty acid elongase 2)
- EXO1 (exonuclease 1)
- SPC24 (SPC24 component of NDC80 kinetochore complex)
- PCDH7 (protocadherin 7)
- MCM5 (minichromosome maintenance complex component 5)
- CDCA8 (cell division cycle associated 8)
- CGAS (cyclic GMP-AMP synthase)
- ATAD2 (ATPase family AAA domain containing 2)
- LIG1 (DNA ligase 1)
- KIF2C (kinesin family member 2C)
- FANCA (FA complementation group A)
- KIF11 (kinesin family member 11)
- CDC25C (cell division cycle 25C)
- CFAP119 (cilia and flagella associated protein 119)
- SGMS2 (sphingomyelin synthase 2)
- TACC3 (transforming acidic coiled-coil containing protein 3)
- ARHGEF39 (Rho guanine nucleotide exchange factor 39)
- HR (HR lysine demethylase and nuclear receptor corepressor)
- SFPQ (splicing factor proline and glutamine rich)
- ACBD7 (acyl-CoA binding domain containing 7)
- TCHH (trichohyalin)
- SPAG5 (sperm associated antigen 5)
- CDC45 (cell division cycle 45)
- BRCA1 (BRCA1 DNA repair associated)
- SHCBP1 (SHC binding and spindle associated 1)
- HSD17B11 (hydroxysteroid 17-beta dehydrogenase 11)
- LMNB1 (lamin B1)
- CAV1 (caveolin 1)
- NES (nestin)
- AMH (anti-Mullerian hormone)
- ALDH4A1 (aldehyde dehydrogenase 4 family member A1)
- SHH (sonic hedgehog signaling molecule)
- KNL1 (kinetochore scaffold 1)
- NCAPH (non-SMC condensin I complex subunit H)
- KLK6 (kallikrein related peptidase 6)

Gene list: PMC10313451-NIHMS1821833-supplement-Supplementary Material.pdf-34-SGK1 SGK1
Study: PMC10313451
